4 iron, 4 sulfur cluster binding
Candida albicans SC5314, Gene Ontology annotations

Binding to a 4 iron, 4 sulfur (4Fe-4S) cluster; this cluster consists of four iron atoms, with the inorganic sulfur atoms found between the irons and acting as bridging ligands.

Identifier: GO:0051539
Synonyms: 4 Fe 4 S cluster binding; 4 iron, 4 sulphur cluster binding; 4Fe-4S cluster binding; iron-sulfur cluster 4Fe-4S binding; iron-sulphur cluster 4Fe-4S binding; tetrairon tetrasulfide cluster binding
Parent terms: is a iron-sulfur cluster binding
Aspect: molecular function
Evidence codes: IBA biological aspect of ancestor; IEA electronic annotation

Genes annotated directly (2):
- ACO1 (aconitate hydratase): enables, IEA; IBA
- ACO2 (aconitate hydratase): enables, IEA; IBA

Genes annotated directly: enables, IEA (7):
NDH51, LYS4, LAB5, LEU1, CAALFM_C602290CA, CAALFM_C109020WA, FESUR1

Genes annotated directly: enables, IBA (4):
- ISA2 (Isa2p)
- CAALFM_CR07670WA (uncharacterized protein)
- CAALFM_C200600CA (uncharacterized protein)
- CAALFM_C200810CA (uncharacterized protein)
